Organism: Xenopus laevis
Source: Gene Ontology annotations
Aspect: biological process
Evidence codes: IEA electronic annotation; ISS sequence or structural similarity

Genes annotated directly (4):
- grin1.L (glutamate ionotropic receptor NMDA type subunit 1 L homeolog): acts upstream of or within, ISS
- scnn1b.S (sodium channel, non voltage gated 1 beta subunit S homeolog): acts upstream of or within, ISS
- nalcn.S (sodium leak channel, non selective S homeolog): acts upstream of or within, IEA
- scnn1a.S (sodium channel, non voltage gated 1 alpha subunit S homeolog): acts upstream of or within, IEA

Genes annotated directly: acts upstream of or within, ISS; IEA (4):
- scnn1g.S (sodium channel, non voltage gated 1 gamma subunit S homeolog)
- scnn1b.L (sodium channel, non voltage gated 1 beta subunit L homeolog)
- scnn1a.L (sodium channel, non voltage gated 1 alpha subunit L homeolog)
- scnn1g.L (sodium channel, non voltage gated 1 gamma subunit L homeolog)

Further genes annotated to more specific terms (4):
- scn5a.L (sodium channel, voltage gated, type V alpha subunit L homeolog)
- atp1a1.L (ATPase Na+/K+ transporting subunit alpha 1 L homeolog)
- scn5a.S (sodium channel, voltage gated, type V alpha subunit S homeolog)
- atp1b1.S (ATPase Na+/K+ transporting subunit beta 1 S homeolog)

GO term: sodium ion transmembrane transport
A process in which a sodium ion is transported from one side of a membrane to the other by means of some agent such as a transporter or pore.
Identifier: GO:0035725
Synonyms: sodium ion membrane transport
Parent terms: is a sodium ion transport; is a monoatomic cation transmembrane transport
Child terms with annotated genes: sodium ion export across plasma membrane (2); sodium ion import across plasma membrane (2)
